microRNA set: mir-1471
Organism: Homo sapiens
Source: miEAA, miRBase Family precursor

microRNAs (1):
hsa-mir-1471
